Glycogenosis, Type VI. Hers Disease
Homo sapiens, SMPDB, Enrichment Map gene sets

Identifier: SMP0120619

Genes (4):
- GPI (glucose-6-phosphate isomerase)
- GUSB (glucuronidase beta)
- HK1 (hexokinase 1)
- UGT8 (UDP glycosyltransferase 8)
